Disease: retinopathy of prematurity
Species: Drosophila melanogaster
Database: Alliance of Genome Resources disease annotations
Description: A bilateral retinopathy occurring in premature infants treated with excessively high concentrations of oxygen, characterized by vascular dilatation, proliferation, and tortuosity, edema, and retinal detachment, with ultimate conversion of the retina into a fibrous mass that can be seen as a dense retrolental membrane. Usually growth of the eye is arrested and may result in microophthalmia, and blindness may occur. (Dorland, 27th ed)
Identifier: DOID:13025
Synonyms: premature retinopathy; Prematurity Retinopathies; Prematurity Retinopathy; Retrolental Fibroplasia; Retrolental Fibroplasias
Parent terms: is a retinal disease; is a Premature Infant Diseases
Evidence codes: IEA electronic annotation

Associated genes (30):
- CG43366 (uncharacterized protein): implicated via orthology, IEA based on SERPINF1 (Hsa)
- CG7497 (uncharacterized protein): marker via orthology, IEA based on Ptger3 (Rno)
- Delta (delta): marker via orthology, IEA based on Dll4 (Rno)
- Eph (Eph receptor tyrosine kinase): marker via orthology, IEA based on Ephb4 (Rno)
- Ephrin (ephrin): marker via orthology, IEA based on Efnb2 (Rno)
- hh (hedgehog): implicated via orthology, IEA based on IHH (Hsa)
- N (Notch): marker via orthology, IEA based on Notch1 (Rno)
- nec (necrotic): marker via orthology, IEA based on Serpinf1 (Rno)
- NetA (Netrin-A): marker via orthology, IEA based on Ntn1 (Rno)
- NetB (Netrin-B): marker via orthology, IEA based on Ntn1 (Rno)
- Nos (Nitric oxide synthase): implicated via orthology, IEA based on NOS3 (Hsa) | marker via orthology, IEA based on Nos1 (Rno), Nos2 (Rno)
- Pvr (PDGF- and VEGF-receptor related): implicated via orthology, IEA based on Kdr (Rno) | marker via orthology, IEA based on Flt1 (Rno), KDR (Hsa), Kdr (Rno)
- Sod1 (Superoxide dismutase 1): implicated via orthology, IEA based on SOD1 (Hsa)
- Sod3 (Superoxide dismutase 3): implicated via orthology, IEA based on SOD1 (Hsa)
- Spn27A (Serpin 27A): marker via orthology, IEA based on Serpinf1 (Rno)
- Spn28B (Serpin 28B): marker via orthology, IEA based on Serpinf1 (Rno)
- Spn28Da (Serpin 28Da): marker via orthology, IEA based on Serpinf1 (Rno)
- Spn28Dc (Serpin 28Dc): implicated via orthology, IEA based on SERPINE1 (Hsa) | marker via orthology, IEA based on Serpine1 (Rno)
- Spn28F (Serpin 28F): marker via orthology, IEA based on Serpinf1 (Rno)
- Spn31A (Serpin 31A): marker via orthology, IEA based on Serpinf1 (Rno)
- Spn38F (Serpin 38F): marker via orthology, IEA based on Serpinf1 (Rno)
- Spn42Dc (Serpin 42Dc): marker via orthology, IEA based on Serpinf1 (Rno)
- Spn42Dd (Serpin 42Dd): marker via orthology, IEA based on Serpinf1 (Rno)
- Spn43Aa (Serpin 43Aa): marker via orthology, IEA based on Serpinf1 (Rno)
- Spn47C (Serpin 47C): marker via orthology, IEA based on Serpinf1 (Rno)
- Spn53F (Serpin 53F): marker via orthology, IEA based on Serpinf1 (Rno)
- Spn55B (Serpin 55B): marker via orthology, IEA based on Serpinf1 (Rno)
- Spn85F (Serpin 85F): implicated via orthology, IEA based on SERPINF1 (Hsa)
- Spn88Ea (Serpin 88Ea): marker via orthology, IEA based on Serpinf1 (Rno)
- Spn88Eb (Serpin 88Eb): marker via orthology, IEA based on Serpinf1 (Rno)
